2-hydroxyestradiol
Homo sapiens, Harmonizome dataset CTD Gene-Chemical Interactions

Link: http://ctdbase.org/detail.go?type=chem&acc=C001390
Set type: chemical
Association: gene-chemical associations by manual literature curation
Measurement: association by literature curation

Genes (20):
ESR1, UGT1A7, UGT1A10, CYP1A1, AR, SHBG, ESR2, CCND1, SULT1A3, UGT1A3, FOXO1, UGT1A8, MYC, CYP1A2, SULT1E1, UGT1A1, CYP1B1, CYP3A4, SULT1A1, COMT
